# positive regulation of protein localization to ciliary membrane

Organism: Mus musculus
Source: Gene Ontology annotations
Aspect: biological process
Evidence codes: IBA biological aspect of ancestor; IMP mutant phenotype

Any process that activates or increases the frequency, rate or extent of protein localization to ciliary membrane.

Genes annotated directly (1):
- Efcab7 (EF-hand calcium binding domain 7): involved in, IMP PMID:24582806; IBA

Identifier: GO:1903569
Synonyms: positive regulation of protein localisation in ciliary membrane; positive regulation of protein localisation to ciliary membrane; positive regulation of protein localization in ciliary membrane; up regulation of protein localisation in ciliary membrane; up regulation of protein localisation to ciliary membrane; up regulation of protein localization in ciliary membrane
Parent terms: is a positive regulation of protein localization to cilium; is a regulation of protein localization to ciliary membrane; is a positive regulation of protein localization to cell periphery; is a positive regulation of protein localization to membrane
Regulates: positively regulates protein localization to ciliary membrane
